AP-4 adaptor complex
Rattus norvegicus, Gene Ontology annotations

An AP-type membrane coat adaptor complex that consists of beta4, epsilon, mu4 and sigma4 subunits and is found associated with membranes in the trans-Golgi network; it is not clear whether AP-4 forms clathrin coats in vivo.

Identifier: GO:0030124
Parent terms: is a AP-type membrane coat adaptor complex
Aspect: cellular component
Evidence codes: IBA biological aspect of ancestor; IDA direct assay; IEA electronic annotation; ISO sequence orthology; ISS sequence or structural similarity

Genes annotated directly (5):
- Ap4b1 (adaptor related protein complex 4 subunit beta 1): part of, IEA; ISO
- Ap4e1 (adaptor related protein complex 4 subunit epsilon 1): part of, IEA; ISO
- Ap4m1 (adaptor related protein complex 4 subunit mu 1): part of, ISS; IBA; IEA; ISO
- Ap4s1 (adaptor related protein complex 4 subunit sigma 1): part of, ISO
- Tepsin (TEPSIN, adaptor related protein complex 4 accessory protein): colocalizes with, IDA PMID:22472443
